Gene set: TCF3 (part 1 of 4)
Species: Homo sapiens
Database: Harmonizome dataset ENCODE Transcription Factor Targets
Description: transcription factor 3. This gene encodes a member of the E protein (class I) family of helix-loop-helix transcription factors. E proteins activate transcription by binding to regulatory E-box sequences on target genes as heterodimers or homodimers, and are inhibited by heterodimerization with inhibitor of DNA-binding (class IV) helix-loop-helix proteins. E proteins play a critical role in lymphopoiesis, and the encoded protein is required for B and T lymphocyte development. Deletion of this gene or diminished activity of the encoded protein may play a role in lymphoid malignancies. This gene is also involved in several chromosomal translocations that are associated with lymphoid malignancies including pre-B-cell acute lymphoblastic leukemia (t(1;19), with PBX1), childhood leukemia (t(19;19), with TFPT) and acute leukemia (t(12;19), with ZNF384). Alternatively spliced transcript variants encoding multiple isoforms have been observed for this gene, and a pseudogene of this gene is located on the short arm of chromosome 9. [provided by RefSeq, Sep 2011] (NCBI Entrez Gene Database, 6929)
Link: http://www.ncbi.nlm.nih.gov/gene/6929
Set type: transcription factor
Association: target gene-transcription factor associations by binding of transcription factor near transcription start site of gene
Measurement: transcription factor DNA-binding by ChIP-seq

Genes (10530):
A4GALT, AAAS, AACS, AAGAB, AAK1, AAMDC, AAR2, AARS1, AARS2, AARSD1, AASDH, AASDHPPT, AATF, ABAT, ABCA11P, ABCA15P, ABCA17P, ABCA2, ABCA3, ABCA5, ABCA7, ABCB10, ABCB4, ABCB6, ABCB8,
ABCB9, ABCC1, ABCC10, ABCC4, ABCC6, ABCC6P1, ABCC6P2, ABCD1, ABCD3, ABCD4, ABCE1, ABHD1, ABHD10, ABHD11, ABHD12, ABHD13, ABHD14A, ABHD14A-ACY1, ABHD14B, ABHD15, ABHD16A, ABHD17A, ABHD17B, ABHD18, ABHD2,
ABHD3, ABHD4, ABHD5, ABHD8, ABI1, ABI2, ABI3, ABITRAM, ABL1, ABLIM2, ABRACL, ABT1, ABTB1, ABTB2, ACAA1, ACAA2, ACACA, ACAD10, ACAD11, ACAD8, ACAD9, ACADL, ACADM, ACADS, ACADSB,
ACADVL, ACAP1, ACAP2, ACAP3, ACAT1, ACBD3, ACBD4, ACBD5, ACBD6, ACBD7, ACCS, ACD, ACE, ACER2, ACER3, ACIN1, ACKR3, ACLY, ACO1, ACOT1, ACOT13, ACOT4, ACOT7, ACOT8, ACOX1,
ACOX3, ACP1, ACP2, ACP5, ACSF2, ACSF3, ACSL1, ACSL3, ACSL4, ACSM5, ACSS1, ACTA1, ACTA2, ACTB, ACTG1, ACTL10, ACTL6A, ACTMAP, ACTN1, ACTN3, ACTN4, ACTR10, ACTR1B, ACTR2, ACTR3,
ACTR3B, ACTR3C, ACTR6, ACTR8, ACY1, ACY3, ACYP2, ADAM10, ADAM15, ADAM17, ADAM22, ADAM8, ADAM9, ADAMTS17, ADAMTS2, ADAMTS6, ADAMTSL2, ADAP1, ADAP2, ADAR, ADARB1, ADARB2, ADARB2-AS1, ADAT2, ADAT3,
ADCK1, ADCK2, ADCK5, ADCY1, ADCY4, ADCY6, ADCY8, ADCY9, ADD1, ADD3, ADGRB2, ADGRB3, ADGRE2, ADGRE5, ADGRF3, ADGRG3, ADGRG5, ADGRL1, ADGRL3, ADH5, ADHFE1, ADI1, ADIPOR1, ADIPOR2, ADISSP,
ADK, ADM5, ADNP, ADNP2, ADO, ADORA2A, ADORA2B, ADPGK, ADPRH, ADPRM, ADPRS, ADRA2B, ADRM1, ADSL, ADSS1, ADSS2, AEBP2, AEN, AFDN, AFF1, AFF3, AFF4, AFG1L, AFG2B, AFG3L1P,
AFG3L2, AFMID, AFTPH, AGA, AGAP1, AGAP11, AGAP3, AGBL2, AGBL5, AGFG2, AGGF1, AGK, AGL, AGMAT, AGO1, AGO2, AGO3, AGPAT2, AGPAT3, AGPAT5, AGPS, AGTPBP1, AGTRAP, AHCTF1, AHCY,
AHI1, AHI1-DT, AHNAK, AHR, AHSA2P, AICDA, AIDA, AIF1L, AIFM1, AIFM2, AIG1, AIM2, AIMP2, AIRIM, AJAP1, AJM1, AJUBA, AK2, AK3, AK4, AK7, AK8, AK9, AKAIN1, AKAP1,
AKAP10, AKAP11, AKAP13, AKAP17A, AKAP5, AKAP8, AKAP8L, AKAP9, AKIP1, AKIRIN1, AKIRIN2, AKNAD1, AKR1A1, AKR1B1, AKR1B15, AKR7A2, AKT1, AKT1S1, AKT2, AKTIP, ALAD, ALAS1, ALCAM, ALDH16A1, ALDH18A1,
ALDH1L2, ALDH3A1, ALDH3A2, ALDH3B1, ALDH5A1, ALDH6A1, ALDH9A1, ALDOA, ALDOC, ALG1, ALG10, ALG10B, ALG11, ALG12, ALG13, ALG2, ALG3, ALG5, ALG6, ALG8, ALKBH1, ALKBH2, ALKBH3, ALKBH4, ALKBH5,
ALKBH6, ALKBH7, ALLC, ALMS1, ALOX15, ALOX15P1, ALOX5, ALOXE3, ALYREF, AMACR, AMD1, AMDHD2, AMER1, AMFR, AMH, AMIGO1, AMIGO3, AMMECR1L, AMN1, AMOTL2, AMPD2, AMT, AMZ1, AMZ2, AMZ2P1,
ANAPC1, ANAPC10, ANAPC11, ANAPC13, ANAPC16, ANAPC2, ANAPC4, ANAPC5, ANG, ANGEL1, ANGEL2, ANGPTL2, ANGPTL4, ANGPTL6, ANK1, ANK2, ANK3, ANKAR, ANKDD1A, ANKEF1, ANKH, ANKHD1, ANKHD1-EIF4EBP3, ANKIB1, ANKK1,
ANKLE1, ANKLE2, ANKMY1, ANKMY2, ANKRA2, ANKRD1, ANKRD10, ANKRD11, ANKRD12, ANKRD13A, ANKRD13B, ANKRD13C, ANKRD13C-DT, ANKRD13D, ANKRD16, ANKRD17, ANKRD18A, ANKRD18B, ANKRD18DP, ANKRD19P, ANKRD2, ANKRD20A1, ANKRD20A11P, ANKRD20A2P, ANKRD20A3P,
ANKRD20A4P, ANKRD20A5P, ANKRD20A8P, ANKRD23, ANKRD24, ANKRD27, ANKRD28, ANKRD30BL, ANKRD33B, ANKRD36, ANKRD36B, ANKRD36BP2, ANKRD37, ANKRD39, ANKRD40, ANKRD44, ANKRD46, ANKRD50, ANKRD52, ANKRD63, ANKRD9, ANKS1A, ANKS3, ANKS6, ANKZF1,
ANLN, ANO6, ANO8, ANO9, ANP32A, ANP32B, ANP32E, ANTKMT, ANTXR2, ANXA11, ANXA2, ANXA4, ANXA5, ANXA6, ANXA7, AOPEP, AP1AR, AP1B1, AP1G1, AP1G2, AP1M1, AP1S2, AP1S3, AP2A2, AP2B1,
AP2M1, AP3B1, AP3D1, AP3M1, AP3M2, AP3S1, AP3S2, AP4B1, AP4E1, AP4M1, AP4S1, AP5M1, AP5S1, AP5Z1, APAF1, APBA1, APBA3, APBB1, APBB1IP, APBB2, APBB3, APC, APEH, APH1A, APH1B,
API5, APIP, APLP2, APMAP, APOA1, APOBEC3B, APOBEC3C, APOBEC3D, APOBEC3F, APOBEC3G, APOBR, APOC4, APOC4-APOC2, APOL2, APOL4, APOL6, APOLD1, APOM, APOO, APP, APPL1, APPL2, APRT, AQP1, AQP11,
AQP3, AQP7P1, AQP7P3, AQR, ARAP2, ARB2BP, ARC, ARCN1, AREG, ARF1, ARF3, ARF4, ARF5, ARF6, ARFGAP1, ARFGAP2, ARFGAP3, ARFGEF1, ARFGEF2, ARFIP1, ARFRP1, ARGLU1, ARHGAP1, ARHGAP10, ARHGAP11A,
ARHGAP11B, ARHGAP12, ARHGAP15, ARHGAP17, ARHGAP19, ARHGAP19-SLIT1, ARHGAP22, ARHGAP23, ARHGAP24, ARHGAP28, ARHGAP30, ARHGAP31, ARHGAP33, ARHGAP39, ARHGAP4, ARHGAP42, ARHGAP44, ARHGAP45, ARHGAP5, ARHGAP5-AS1, ARHGDIA, ARHGDIG, ARHGEF1, ARHGEF10, ARHGEF11,
ARHGEF12, ARHGEF18, ARHGEF2, ARHGEF35, ARHGEF39, ARHGEF40, ARHGEF5, ARID1A, ARID1B, ARID2, ARID3A, ARID3B, ARID4A, ARID4B, ARID5A, ARID5B, ARIH1, ARIH2, ARIH2OS, ARK2N, ARL1, ARL10, ARL11, ARL13B, ARL14EP,
ARL15, ARL17A, ARL2, ARL2-SNX15, ARL2BP, ARL3, ARL4A, ARL4D, ARL5A, ARL5B, ARL6, ARL6IP1, ARL6IP4, ARL6IP5, ARL6IP6, ARL8A, ARL8B, ARMC10, ARMC5, ARMC6, ARMC7, ARMC8, ARMC9, ARMCX1, ARMH1,
ARMH3, ARNT, ARNT2, ARPC1A, ARPC1B, ARPC2, ARPC3, ARPC4, ARPC4-TTLL3, ARPC5L, ARPP19, ARRB2, ARRDC1, ARRDC1-AS1, ARRDC2, ARRDC3, ARSB, ARSG, ARSJ, ARSK, ART3, ARV1, ARVCF, ARX, ASAH1,
ASAH2B, ASAP1, ASAP3, ASB1, ASB10, ASB13, ASB16-AS1, ASB2, ASB3, ASB5, ASB6, ASCC1, ASCC3, ASCL1, ASCL5, ASF1A, ASF1B, ASH1L, ASH2L, ASIC4, ASL, ASNS, ASPH, ASPHD2, ASPSCR1,
ASRGL1, ASTE1, ASTL, ASXL1, ASXL2, ATAD2, ATAD2B, ATAD3A, ATAD3B, ATE1, ATF1, ATF3, ATF4, ATF5, ATF6, ATF6B, ATF7IP, ATF7IP2, ATG10, ATG101, ATG12, ATG13, ATG14, ATG16L1, ATG16L2,
ATG2A, ATG2B, ATG3, ATG4B, ATG4D, ATG5, ATG9A, ATIC, ATL1, ATL2, ATL3, ATM, ATMIN, ATOSA, ATOX1, ATP10D, ATP11A, ATP11AUN, ATP11B, ATP12A, ATP13A1, ATP13A2, ATP1A1, ATP1A1-AS1, ATP1A3,
ATP1B1, ATP1B3, ATP23, ATP2A1, ATP2A2, ATP2A3, ATP2B1, ATP5F1A, ATP5F1B, ATP5F1C, ATP5F1D, ATP5F1E, ATP5IF1, ATP5MC3, ATP5ME, ATP5MF, ATP5MF-PTCD1, ATP5MJ, ATP5MK, ATP5PD, ATP5PF, ATP6AP1, ATP6AP2, ATP6V0A2, ATP6V0B,
ATP6V0C, ATP6V0D1, ATP6V0E2, ATP6V1A, ATP6V1B2, ATP6V1C1, ATP6V1C2, ATP6V1D, ATP6V1G1, ATP6V1G2, ATP6V1H, ATP7B, ATP8A1, ATP9B, ATPAF1, ATPAF2, ATR, ATRAID, ATRIP, ATRN, ATRNL1, ATXN1, ATXN10, ATXN1L, ATXN2,
ATXN2L, ATXN7, ATXN7L2, ATXN7L3, ATXN7L3B, AUH, AUNIP, AUP1, AURKA, AURKAIP1, AURKB, AVEN, AVL9, AVPI1, AVPR2, AXIN1, AZI2, AZIN1, B2M, B3GALNT2, B3GALT4, B3GALT6, B3GAT2, B3GAT3, B3GLCT,
B3GNT1, B3GNT2, B3GNT4, B3GNT7, B3GNT8, B3GNT9, B4GALT1, B4GALT2, B4GALT3, B4GALT4, B4GALT5, B4GALT6, B4GALT7, B9D1, BAALC, BABAM2, BACC1, BACH2, BAD, BAG1, BAG2, BAG3, BAG4, BAG5, BAHD1,
BAIAP2, BAIAP2L1, BAIAP3, BAK1, BAMBI, BANK1, BANP, BAP1, BARD1, BARHL1, BASP1, BASP1-AS1, BATF, BATF2, BATF3, BAX, BAZ1A, BAZ1B, BAZ2A, BAZ2B, BBC3, BBIP1, BBLN, BBOF1, BBS10,
BBS12, BBS2, BCAP29, BCAP31, BCAR1, BCAR3, BCAS3, BCAS4, BCAT1, BCAT2, BCCIP, BCDIN3D, BCKDHB, BCKDK, BCL10, BCL2, BCL2A1, BCL2L1, BCL2L10, BCL2L11, BCL2L12, BCL2L13, BCL2L2, BCL2L2-PABPN1, BCL3,
BCL6B, BCL7A, BCL7B, BCL7C, BCLAF1, BCOR, BCR, BCRP3, BCS1L, BDNF-AS, BECN1, BEND3, BEND6, BEST4, BET1L, BFAR, BHLHE40, BHLHE41, BICD1, BICD2, BICDL1, BICRA, BID, BIK, BIN1,
BIN2, BIN3, BIRC2, BIRC3, BIRC5, BIRC6, BIVM, BKGD, BLK, BLM, BLMH, BLNK, BLOC1S1, BLOC1S1-RDH5, BLOC1S2, BLOC1S3, BLOC1S4, BLOC1S5, BLOC1S5-TXNDC5, BLOC1S6, BLTP2, BLTP3A, BLTP3B, BLVRB, BLZF1,
BMAL2, BMF, BMI1, BMP2K, BMP8A, BMP8B, BMPR1A, BMPR2, BMS1, BMS1P1, BMS1P4, BNC2, BNIP1, BNIP2, BNIP3, BNIP3L, BNIP5, BOD1L1, BOK, BOLA2, BOLA2B, BOLA3, BOLA3-DT, BOLL, BOP1,
BORA, BORCS5, BORCS6, BORCS8, BORCS8-MEF2B, BPGM, BPHL, BPNT2, BPTF, BRAF, BRAP, BRAT1, BRCA2, BRCC3, BRD1, BRD2, BRD3, BRD3OS, BRD7, BRD9, BRF1, BRF2, BRI3, BRI3BP, BRIX1,
BRK1, BRME1, BRMS1, BRMS1L, BROX, BRWD1, BRWD1-AS1, BSDC1, BSG, BSPRY, BST2, BTAF1, BTBD1, BTBD10, BTBD17, BTBD19, BTBD2, BTBD6, BTBD7, BTBD9, BTD, BTF3, BTF3L4, BTG1, BTG2,
BTG3, BUB3, BUD13, BUD23, BUD31, BZW1, BZW2, C10orf105, C10orf88, C10orf95, C11orf24, C11ORF48, C11orf58, C11orf68, C11orf71, C12orf42, C12orf57, C12orf75, C14orf119, C15orf40, C15orf61, C15orf62, C16orf46, C16orf54, C16orf86,
C16orf95, C17orf58, C17orf75, C18ORF21, C18orf32, C18orf54, C19orf12, C19orf25, C19orf47, C19orf48P, C19orf53, C19orf73, C1GALT1, C1GALT1C1, C1orf115, C1orf122, C1orf159, C1orf174, C1orf216, C1orf35, C1orf50, C1orf53, C1orf56, C1orf74, C1QBP,
C1QL3, C1RL, C1RL-AS1, C20orf144, C20orf204, C21orf58, C21orf91, C22orf39, C22orf46P, C2CD2, C2CD4C, C2CD5, C2orf15, C2orf42, C2orf68, C2orf69, C2orf76, C2orf78, C3orf18, C3orf22, C3orf38, C4orf33, C4orf46, C5orf15, C5orf22,
C5orf24, C5orf63, C6orf120, C6orf52, C6orf62, C6orf89, C7orf25, C8G, C8orf33, C8orf44, C8orf44-SGK3, C8orf58, C8orf74, C8orf76, C8orf82, C9orf163, C9orf40, C9orf43, C9orf72, C9orf78, C9orf85, CA11, CA2, CA4, CAAP1,
CAB39, CAB39L, CABIN1, CABLES1, CABLES2, CABP1, CACFD1, CACNA1F, CACNA1G, CACNA1S, CACNB1, CACNB3, CACNB4, CACNG1, CACTIN, CACTIN-AS1, CACUL1, CACYBP, CAD, CAGE1, CAHM, CALCRL, CALHM2, CALHM6, CALM1,
CALM2, CALM3, CALML4, CALR, CALU, CALY, CAMK1D, CAMK2D, CAMK2G, CAMK2N2, CAMK4, CAMKK2, CAMKMT, CAMP, CAMSAP1, CAMSAP3, CAMTA1, CAMTA2, CAND1, CAND2, CANX, CAP1, CAPN1, CAPN10, CAPN14,
CAPN15, CAPN2, CAPN5, CAPN7, CAPNS1, CAPRIN1, CAPRIN2, CAPZA1, CAPZA2, CAPZB, CARD11, CARD19, CARD8, CARD8-AS1, CARD9, CARF, CARHSP1, CARINH, CARM1, CARMIL1, CARMIL2, CARMIL3, CARNMT1, CARS1, CARS2,
CASC2, CASC3, CASD1, CASK, CASKIN2, CASP2, CASP3, CASP6, CASP7, CASP8AP2, CASP9, CAST, CASTOR1, CASTOR2, CASTOR3P, CAT, CATSPER2, CATSPER2P1, CATSPERD, CATSPERE, CATSPERQ, CAV1, CAV3, CAVIN3, CBFA2T2,
CBFA2T3, CBFB, CBL, CBLL1, CBLN3, CBR1, CBR3, CBX1, CBX3, CBX3P2, CBX4, CBX5, CBX6, CBX7, CBX8, CBY1, CBY2, CC2D1A, CC2D1B, CC2D2B, CCAR1, CCAR2, CCDC102A, CCDC106, CCDC107,
CCDC110, CCDC112, CCDC117, CCDC12, CCDC121, CCDC122, CCDC124, CCDC126, CCDC127, CCDC13, CCDC134, CCDC137, CCDC138, CCDC141, CCDC142, CCDC144A, CCDC144BP, CCDC144CP, CCDC146, CCDC15, CCDC157, CCDC159, CCDC166, CCDC18, CCDC184,
CCDC186, CCDC22, CCDC25, CCDC34, CCDC43, CCDC47, CCDC50, CCDC51, CCDC57, CCDC59, CCDC6, CCDC66, CCDC7, CCDC71, CCDC71L, CCDC74A, CCDC74B, CCDC78, CCDC83, CCDC85B, CCDC85C, CCDC86, CCDC87, CCDC88A, CCDC88B,
CCDC88C, CCDC9, CCDC90B, CCDC92, CCDC97, CCDC9B, CCL1, CCL15, CCL22, CCL3, CCL3L1, CCL3L3, CCL4, CCL4L1, CCL4L2, CCL5, CCM2, CCN1, CCN4, CCNB1, CCNB2, CCNC, CCND2, CCND3, CCNDBP1,
CCNE1, CCNE2, CCNF, CCNG1, CCNG2, CCNI, CCNI2, CCNJ, CCNL1, CCNL2, CCNO, CCNQ, CCNT1, CCNT2, CCNYL1, CCP110, CCPG1, CCR10, CCR6, CCR7, CCS, CCSAP, CCSER1, CCSER2, CCT2,
CCT3, CCT4, CCT6A, CCT6A3P, CCT7, CCT8, CCZ1, CCZ1B, CD109, CD151, CD164, CD19, CD200, CD200R1, CD200R1L, CD22, CD27, CD274, CD276, CD28, CD2AP, CD300A, CD300C, CD302, CD320,
CD37, CD38, CD40, CD44, CD46, CD47, CD5, CD52, CD53, CD55, CD58, CD59, CD63, CD68, CD69, CD70, CD72, CD74, CD79A, CD79B, CD80, CD81, CD82, CD83, CD99L2,
CD99P1, CDC123, CDC14A, CDC16, CDC20, CDC25A, CDC25B, CDC26, CDC27, CDC34, CDC37, CDC37L1, CDC42, CDC42BPG, CDC42EP1, CDC42EP2, CDC42EP3, CDC42EP5, CDC42SE1, CDC42SE2, CDC45, CDC50A, CDC5L, CDC7, CDC73,
CDCA2, CDCA3, CDCA4, CDCA5, CDCA7, CDCA7L, CDCA8, CDH13, CDH15, CDH17, CDH2, CDHR2, CDIP1, CDIPT, CDK1, CDK10, CDK11A, CDK11B, CDK12, CDK13, CDK16, CDK17, CDK18, CDK19, CDK2AP2,
CDK4, CDK5, CDK5R1, CDK5R2, CDK5RAP1, CDK5RAP2, CDK5RAP3, CDK6, CDK7, CDK9, CDKAL1, CDKL2, CDKN1B, CDKN2A, CDKN2AIP, CDKN2B-AS1, CDKN2C, CDKN2D, CDKN3, CDNF, CDON, CDPF1, CDR2, CDR2L, CDRT15P3,
CDS2, CDT1, CDV3, CEBPA, CEBPB, CEBPD, CEBPG, CEBPZ, CECR2, CECR7, CELF1, CELSR3, CEMP1, CEND1, CENPB, CENPBD1P, CENPC, CENPK, CENPM, CENPN, CENPO, CENPP, CENPQ, CENPS, CENPS-CORT,
CENPT, CENPU, CENPV, CENPVL1, CEP104, CEP112, CEP120, CEP131, CEP135, CEP152, CEP162, CEP164, CEP170, CEP170B, CEP19, CEP192, CEP250, CEP295, CEP350, CEP43, CEP55, CEP57, CEP57L1, CEP63, CEP68,
CEP70, CEP72, CEP76, CEP78, CEP83, CEP89, CEP95, CEPT1, CERCAM, CERS2, CERS4, CERS5, CERS6, CERT1, CES2, CETN3, CETN4P, CFAP119, CFAP184, CFAP20, CFAP206, CFAP20DC, CFAP210, CFAP263, CFAP298,
CFAP410, CFAP418, CFAP43, CFAP52, CFAP53, CFAP58, CFAP61, CFAP77, CFAP92, CFAP97, CFAP97D1, CFL1, CFL2, CFLAR, CFLAR-AS1, CGAS, CGB1, CGB2, CGB3, CGB5, CGB7, CGB8, CGGBP1, CGNL1, CGREF1,
CGRRF1, CHAC1, CHAF1A, CHAF1B, CHAMP1, CHCHD1, CHCHD10, CHCHD2, CHCHD4, CHCHD7, CHD1L, CHD2, CHD3, CHD4, CHD7, CHD9, CHDH, CHEK1, CHEK2, CHEK2P2, CHERP, CHGB, CHIC2, CHID1, CHKA,
CHKB, CHKB-CPT1B, CHLSN, CHMP1A, CHMP1B, CHMP2A, CHMP2B, CHMP3, CHMP4A, CHMP4B, CHMP5, CHMP6, CHMP7, CHORDC1, CHP1, CHPF, CHPF2, CHPT1, CHRAC1, CHRD, CHRFAM7A, CHRNA1, CHRNA4, CHRNA5, CHRNB1,
CHRNB2, CHRND, CHRNE, CHRNG, CHST10, CHST11, CHST12, CHST2, CHST7, CHSY1, CHTF8, CHTOP, CHUK, CIAO1, CIAO2A, CIAO2B, CIAO3, CIAPIN1, CIB1, CIB2, CIC, CIDEB, CIDEC, CIDECP1, CIITA,
CILK1, CILP2, CIMAP1B, CIMAP3, CIMIP2C, CINP, CIP2A, CIPC, CIRBP, CIRBP-AS1, CIRSR, CISD1, CISD2, CISD3, CISH, CITED2, CKAP2, CKAP2L, CKAP4, CKAP5, CKB, CKS2, CLASP2, CLASRP, CLBA1,
CLCC1, CLCN2, CLCN3, CLCN6, CLCN7, CLDN1, CLDN12, CLDN6, CLDND1, CLDND2, CLEC16A, CLEC17A, CLEC2D, CLEC4C, CLEC7A, CLHC1, CLIC3, CLIC4, CLIC6, CLINT1, CLIP1, CLIP2, CLIP3, CLIP4, CLK1,
CLK2, CLMN, CLN5, CLN6, CLN8, CLNS1A, CLOCK, CLPB, CLPTM1L, CLPX, CLSPN, CLSTN1, CLSTN3, CLTA, CLTB, CLTC, CLUH, CLUHP3, CLUL1, CLYBL, CMAS, CMBL, CMC1, CMC2, CMC4,
CMIP, CMPK1, CMPK2, CMSS1, CMTM6, CMTR1, CMTR2, CNBP, CNDP1, CNDP2, CNIH1, CNIH3, CNIH4, CNN2, CNN3, CNNM2, CNNM3, CNNM4, CNOT1, CNOT10, CNOT11, CNOT2, CNOT3, CNOT6, CNOT6L,
CNOT7, CNOT8, CNOT9, CNP, CNPPD1, CNPY2, CNPY3, CNPY4, CNR1, CNR2, CNST, CNTNAP1, CNTNAP3, CNTNAP3B, CNTROB, COA1, COA4, COA5, COA6, COA7, COA8, COBL, COBLL1, COCH, COG1,
COG2, COG4, COG5, COG6, COG7, COG8, COIL, COL16A1, COL19A1, COL4A3, COL4A4, COL5A3, COL6A2, COL6A4P1, COL9A2, COLGALT1, COMMD1, COMMD10, COMMD2, COMMD3, COMMD3-BMI1, COMMD4, COMMD5, COMMD7, COMMD8,
COMMD9, COMT, COMTD1, COP1, COPA, COPB1, COPE, COPG1, COPG2, COPRS, COPS3, COPS4, COPS6, COPS7A, COPS7B, COPS8, COPS9, COPZ1, COPZ2, COQ10A, COQ2, COQ3, COQ4, COQ6, COQ7,
COQ8A, COQ8B, COQ9, CORO1A, CORO1B, CORO1C, CORO2A, CORO6, CORO7, CORO7-PAM16, COTL1, COX10, COX11, COX14, COX15, COX16, COX18, COX19, COX20, COX4I1, COX5A, COX5B, COX7A2, COX7C, COX8BP,
COXFA4, COXFA4L2, CPAP, CPD, CPEB2, CPEB4, CPLANE1, CPLANE2, CPNE1, CPNE3, CPNE5, CPNE7, CPNE8, CPOX, CPPED1, CPQ, CPS1, CPSF1, CPSF2, CPSF3, CPSF4, CPSF6, CPSF7, CPT1C, CPT2,
CPTP, CR2, CRACR2A, CRACR2B, CRADD, CRAT, CRBN, CRCP, CREB1, CREB3, CREB3L2, CREB3L4, CREBBP, CREBL2, CREBZF, CREG1, CRELD1, CRELD2, CREM, CRH, CRIP1, CRIPT, CRK, CRKL, CRLF3,
CRLS1, CROT, CRTAP, CRTC2, CRTC3, CRY2, CRYAB, CRYL1, CRYM, CRYZ, CRYZL1, CS, CSAD, CSDE1, CSE1L, CSF1, CSGALNACT2, CSK, CSKMT, CSNK1A1, CSNK1D, CSNK1G2, CSNK1G3, CSNK2A1, CSPP1,
CSRNP1, CSRNP2, CSRP1, CST3, CSTB, CSTF1, CSTPP1, CT45A2, CT45A3, CT45A5, CTAGE15, CTAGE4, CTAGE6, CTAGE9, CTBP1, CTBP1-DT, CTBS, CTC1, CTCF, CTDNEP1, CTDP1, CTDSP1, CTDSP2, CTDSPL2, CTF1,
CTIF, CTNNA1, CTNNB1, CTNNBIP1, CTNS, CTPS1, CTR9, CTRB1, CTRC, CTSA, CTSB, CTSC, CTSD, CTSH, CTSLP2, CTSO, CTSZ, CTTN, CTU2, CTXN3, CUEDC1, CUEDC2, CUL1, CUL2, CUL3,
CUL4A, CUL5, CUL7, CUL9, CUTA, CUTC, CUX1, CWC25, CWC27, CXADR, CXCL16, CXCL2, CXCL3, CXCR3, CXCR4, CXorf38, CXorf58, CXXC1, CXXC4, CXXC5, CYB561, CYB561A3, CYB561D1, CYB561D2, CYB5A,
CYB5B, CYB5D1, CYB5D2, CYB5R2, CYB5R3, CYB5R4, CYBA, CYBC1, CYBRD1, CYC1, CYCS, CYFIP1, CYFIP2, CYLD, CYP1A1, CYP1B1, CYP20A1, CYP2R1, CYP2U1, CYP46A1, CYP4F11, CYP4F12, CYP4F24P, CYP4F8, CYP4V2,
CYP51A1, CYREN, CYRIB, CYS1, CYSRT1, CYSTM1, CYTH1, CYTH2, CYTH3, CYTH4, CYTIP, CYTOR, CZIB, D2HGDH, DAAM1, DAG1, DALRD3, DANCR, DAP, DAP3, DAPK1, DAPK3, DAPP1, DARS1, DAZAP1,
DAZAP2, DBF4, DBI, DBIL5P, DBN1, DBNDD1, DBNDD2, DBNL, DBP, DCAF1, DCAF10, DCAF11, DCAF13, DCAF16, DCAF17, DCAF4, DCAF5, DCAF6, DCAF8, DCBLD1, DCBLD2, DCHS1, DCK, DCLK2, DCLRE1A,
DCLRE1B, DCLRE1C, DCP1A, DCP1B, DCP2, DCPS, DCTD, DCTN5, DCUN1D1, DCUN1D2, DCUN1D3, DCUN1D4, DCUN1D5, DCXR, DDAH1, DDAH2, DDB1, DDB2, DDHD1, DDHD2, DDI2, DDIT3, DDIT4, DDN, DDOST,
DDR1, DDR2, DDRGK1, DDTL, DDX1, DDX11, DDX11L1, DDX11L10, DDX11L2, DDX11L9, DDX12P, DDX17, DDX18, DDX19A, DDX19B, DDX20, DDX21, DDX23, DDX24, DDX27, DDX28, DDX31, DDX39A, DDX39B, DDX3X,
DDX41, DDX42, DDX46, DDX47, DDX49, DDX5, DDX50, DDX51, DDX54, DDX55, DDX56, DDX59, DDX6, DDX60, DDX60L, DEAF1, DECR2, DEDD, DEDD2, DEF6, DEF8, DEGS1, DEGS2, DEK, DELE1,
DENND10, DENND10P1, DENND11, DENND1A, DENND1B, DENND1C, DENND2B, DENND2D, DENND3, DENND4A, DENND4B, DENND5A, DENND5B, DENND6A, DENND6B, DENR, DEPDC1, DEPDC1B, DEPDC5, DEPP1, DERA, DERL1, DERL2, DERL3, DES,
DESI1, DESI2, DET1, DFFA, DFFB, DGAT1, DGAT2, DGCR2, DGCR6L, DGCR8, DGKA, DGKD, DGKE, DGKH, DGKZ, DGLUCY, DGUOK, DHCR24, DHCR7, DHDDS, DHFR, DHFR2, DHODH, DHRS1, DHRS11,
DHRS12, DHRS13, DHRS4, DHRS4-AS1, DHRS4L1, DHRS4L2, DHRS7, DHRS7C, DHRSX, DHTKD1, DHX16, DHX29, DHX30, DHX32, DHX33, DHX35, DHX36, DHX37, DHX57, DHX58, DHX8, DHX9, DIABLO, DIAPH1, DIAPH3,
DICER1, DICER1-AS1, DIDO1, DIMT1, DIP2A, DIP2B, DIPK1A, DIPK2A, DIS3, DIS3L, DIS3L2, DISC1, DISP2, DISP3, DLAT, DLEC1, DLEU1, DLEU2, DLG1, DLG4, DLGAP2, DLGAP5, DLK2, DLL3, DLST,
DLX2, DLX4, DMAC2, DMAC2L, DMAP1, DMP1, DMPK, DMRT2, DMTF1, DMWD, DMXL1, DMXL2, DNA2, DNAAF1, DNAAF10, DNAAF19, DNAAF2, DNAAF5, DNAAF8, DNAH10, DNAH7, DNAI1, DNAI7, DNAJA1, DNAJA2,
DNAJA3, DNAJB1, DNAJB11, DNAJB12, DNAJB14, DNAJB2, DNAJB4, DNAJB5, DNAJB6, DNAJB9, DNAJC1, DNAJC10, DNAJC11, DNAJC14, DNAJC19, DNAJC2, DNAJC21, DNAJC25, DNAJC25-GNG10, DNAJC27, DNAJC27-AS1, DNAJC28, DNAJC3, DNAJC30, DNAJC4,
DNAJC5, DNAJC7, DNAJC8, DNAJC9, DNAJC9-AS1, DNAL1, DNASE1L1, DNASE1L3, DNASE2, DND1, DNLZ, DNM1L, DNM1P41, DNM1P46, DNM2, DNMBP, DNMT1, DNMT3A, DNMT3B, DNPEP, DNPH1, DNTTIP1, DNTTIP2, DOC2B, DOC2GP,
DOCK10, DOCK11, DOCK2, DOCK3, DOCK7, DOCK8, DOCK8-AS1, DOCK9, DOHH, DOK3, DOK7, DOLK, DOLPP1, DONSON, DOP1A, DOP1B, DORIP1, DOT1L, DPCD, DPH1, DPH5, DPH6, DPH7, DPM1, DPM3,
DPP3, DPP7, DPP8, DPP9, DPY19L2P2, DPY19L2P3, DPY19L3, DPY19L4, DPY30, DPYD, DPYSL2, DR1, DRAM1, DRAM2, DRAP1, DRC10, DRC12, DRC8, DRG1, DRG2, DROSHA, DSCC1, DSCR9, DSE, DSG2,
DST, DSTN, DSTYK, DTD1, DTD2, DTL, DTNA, DTNB, DTNBP1, DTWD1, DTWD2, DTX2, DTX3L, DTX4, DTYMK, DUS1L, DUS2, DUS3L, DUS4L, DUSP1, DUSP10, DUSP12, DUSP13B, DUSP14, DUSP16,
DUSP2, DUSP22, DUSP23, DUSP28, DUSP3, DUSP4, DUSP5, DUSP5P1, DUT, DUX4, DUX4L2, DUX4L3, DUX4L4, DUX4L5, DUX4L6, DUX4L7, DUX4L8, DVL1, DVL2, DVL3, DXO, DYM, DYNC1H1, DYNC1LI1, DYNC1LI2,
DYNC2H1, DYNC2I1, DYNC2I2, DYNLL1, DYNLL2, DYNLRB1, DYNLT1, DYNLT2, DYNLT2B, DYNLT3, DYNLT4, DYRK1A, DYRK1B, DYRK2, DYRK3, DZIP3, E2F1, E2F2, E2F3, E2F4, E2F5, E2F6, E2F7, E2F8, E4F1,
EAF2, EAPP, EARS2, EBAG9, EBF1, EBI3, EBPL, ECD, ECE1, ECE2, ECHDC1, ECHDC2, ECHDC3, ECHS1, ECI1, ECI2, ECPAS, ECSIT, EDC4, EDEM1, EDEM2, EDF1, EDRF1, EEA1, EED,
EEF1A1, EEF1AKMT1, EEF1AKMT2, EEF1AKMT3, EEF1D, EEF1E1, EEF1E1-BLOC1S5, EEF1G, EEF2, EEF2K, EEF2KMT, EEFSEC, EEIG1, EEIG2, EFCAB11, EFCAB13, EFCAB14, EFCAB7, EFEMP2, EFHD2, EFL1, EFNA5, EFNB2, EFR3A, EFR3B,
EFTUD2, EGLN2, EGLN3, EGR1, EGR2, EGR3, EHBP1L1, EHD1, EHD3, EHD4, EHMT1, EI24, EIF1, EIF1AX, EIF2A, EIF2AK1, EIF2AK2, EIF2AK3, EIF2AK4, EIF2B1, EIF2B2, EIF2B3, EIF2B4, EIF2B5, EIF2D,
EIF2S1, EIF2S2, EIF2S3, EIF3A, EIF3B, EIF3C, EIF3CL, EIF3D, EIF3F, EIF3G, EIF3J, EIF3K, EIF3L, EIF3M, EIF4A1, EIF4A2, EIF4A3, EIF4B, EIF4E, EIF4E2, EIF4EBP1, EIF4EBP2, EIF4EBP3, EIF4ENIF1, EIF4G1,
EIF4G2, EIF4H, EIF5, EIF5A, EIF5B, EIF6, EIPR1, ELAC1, ELAC2, ELANE, ELAPOR2, ELAVL1, ELAVL3, ELF1, ELF4, ELK1, ELK3, ELK4, ELL, ELL2, ELL3, ELMO1, ELMO2, ELMO3, ELMOD3,
ELN, ELOA, ELOA3BP, ELOA3P, ELOB, ELOC, ELOF1, ELOVL1, ELOVL5, ELOVL6, ELOVL7, ELP1, ELP2, ELP3, ELP5, ELP6, EMB, EMC1, EMC10, EMC2, EMC3, EMC4, EMC6, EMC7, EMC8,
EMC9, EMD, EME1, EME2, EMG1, EMID1, EML1, EML3, EML5, EML6, EMX1, ENAH, ENC1, ENDOD1, ENDOG, ENDOV, ENHO, ENKD1, ENKUR, ENO1, ENO1-AS1, ENO2, ENO3, ENOPH1, ENOSF1,
ENPP4, ENPP5, ENTPD4, ENTPD5, ENTPD6, ENTPD7, ENTPD8, ENTR1, ENTREP3, ENY2, EOGT, EOLA1, EOLA2, EP300, EP400, EP400P1, EPB41, EPB41L2, EPB41L4A, EPB41L4A-AS1, EPB41L4B, EPC1, EPC2, EPCIP, EPCIP-AS1,
EPG5, EPHA2, EPHA3, EPHA4, EPHA7, EPHB1, EPHB2, EPHB3, EPHX2, EPM2A, EPM2AIP1, EPN1, EPN2, EPOP, EPOR, EPRS1, EPS15, EPS8, EPS8L2, EPSTI1, ERAL1, ERAP1, ERBB3, ERBIN, ERC1,
ERC2-IT1, ERCC1, ERCC3, ERCC4, ERCC5, ERCC6, ERCC6L2, ERCC6L2-AS1, ERF, ERGIC3, ERH, ERI1, ERI2, ERI3, ERICH1, ERICH5, ERLEC1, ERLIN1, ERLIN2, ERLN, ERMARD, ERMP1, ERN1, ERO1A, ERO1B,
ERP29, ERP44, ERRFI1, ERV3-1, ERVK13-1, ESAM, ESCO1, ESF1, ESPNP, ESR1, ESR2, ESRP2, ESRRA, ESYT1, ESYT2, ETAA1, ETF1, ETFA, ETFB, ETFDH, ETFRF1, ETNK1, ETS2, ETV2, ETV3,
ETV5, ETV6, EVA1B, EVC, EVI2A, EVI2B, EVL, EWSR1, EXD1, EXD2, EXD3, EXO5, EXOC2, EXOC3, EXOC3-AS1, EXOC3L1, EXOC4, EXOC5, EXOC6, EXOSC1, EXOSC3, EXOSC4, EXOSC6, EXOSC7, EXOSC8,
EXOSC9, EXT1, EXT2, EXTL2, EXTL3, EZH2, EZR, F10, F11R, F2, F2RL3, F5, F8A1, F8A2, F8A3, FA2H, FAABTP, FAAP100, FAAP24, FABP5, FABP5P3, FADD, FADS1, FADS2, FADS3
